Arabis alpina: curated Gene Ontology annotations
Source: UniProt-GOA
Evidence codes: IMP mutant phenotype

positive regulation of vernalization response (biological process, GO:0010220)
- SPL15 (Squamosa promoter-binding protein-like 15): involved in, IMP PMID:30679374
